Organism: Caenorhabditis elegans
Source: Gene Ontology annotations
Aspect: biological process
Evidence codes: IEA electronic annotation; IMP mutant phenotype

Genes annotated directly (2):
- hum-5 (Unconventional myosin-Id): involved in, IEA
- lin-29 (C2H2-type domain-containing protein;Zinc finger transcription factor lin-29): involved in, IMP PMID:9986728

Further genes annotated to more specific terms (25):
eff-1, grd-1, grd-2, grd-8, grd-9, hpl-2, mab-20, mab-21, mab-5, pdi-3, plx-1, ptr-1, ptr-18, ptr-2, ptr-20, ptr-23, ptr-4, qua-1, sin-3, sma-2, sma-3, smp-1, smp-2, wrt-1, wrt-4

GO term: male genitalia morphogenesis
The process in which the anatomical structures of male genitalia are generated and organized.
Identifier: GO:0048808
Parent terms: is a genitalia morphogenesis; is a male anatomical structure morphogenesis; part of male genitalia development
Child terms with annotated genes: nematode male tail mating organ morphogenesis (25)
